Persistent head lag
Homo sapiens, Human Phenotype Ontology gene annotations

The Premie-Neuro and the Dubowitz Neurological Examination score head lag in the same manner. Scoring for both is as follows: 0 = head drops and stays back, 1 = tries to lift head but drops it back, 2 = able to lift head slightly, 3 = lifts head in line with body, and 4 = head in front of body. This term applies if head lag persists beyond an expected age at a level of 0 or 1. Persistent head lag beyond age 4 mo has been linked to poor outcomes.

Identifier: HP:0032988
Synonyms: Head lag; Headlag
Parent terms: is a Motor delay

Genes with this phenotype in their diseases (37):
- NSRP1 (nuclear speckle splicing regulatory protein 1): neurodevelopmental disorder with spasticity, seizures, and brain abnormalities (OMIM:620001, 1/6)
- RNH1 (ribonuclease/angiogenin inhibitor 1): encephalitis, acute, infection-induced, susceptibility to, 12 (OMIM:620461, 2/2)
- NONO (non-POU domain containing octamer binding): intellectual developmental disorder, X-linked, syndromic 34 (OMIM:300967, 1/1)
- UGP2 (UDP-glucose pyrophosphorylase 2): developmental and epileptic encephalopathy, 83 (OMIM:618744, 18/18)
- MOCS3 (molybdenum cofactor synthesis 3): Molybdenum cofactor deficiency, type B2 (OMIM:621373, 1/1)
- TIMM50 (translocase of inner mitochondrial membrane 50): 3-methylglutaconic aciduria type 9 (OMIM:617698, 1/4)
- MICOS13 (mitochondrial contact site and cristae organizing system subunit 13): combined oxidative phosphorylation deficiency 37 (OMIM:618329, 2/2)
- SPTBN1 (spectrin beta, non-erythrocytic 1): developmental delay, impaired speech, and behavioral abnormalities (OMIM:619475, 1/29)
- SLC25A12 (solute carrier family 25 member 12): developmental and epileptic encephalopathy, 39 (OMIM:612949, 1/2)
- CDK5 (cyclin dependent kinase 5): lissencephaly 7 with cerebellar hypoplasia (OMIM:616342, 10/10)
- LAMB2 (laminin subunit beta 2): Pierson syndrome (OMIM:609049, 1/4)
- DHX30 (DExH-box helicase 30): neurodevelopmental disorder with severe motor impairment and absent language (OMIM:617804, 1/12)
- LYRM4 (LYR motif containing 4): combined oxidative phosphorylation deficiency 19 (OMIM:615595, 1/2)
- NEDD4L (NEDD4 like E3 ubiquitin protein ligase): periventricular nodular heterotopia 7 (OMIM:617201, 2/7)
- LINS1 (lines homolog 1): intellectual developmental disorder, autosomal recessive 27 (OMIM:614340, 1/2)
- SUCLG1 (succinate-CoA ligase GDP/ADP-forming subunit alpha): mitochondrial DNA depletion syndrome 9 (OMIM:245400, 1/1)
- DLAT (dihydrolipoamide S-acetyltransferase): pyruvate dehydrogenase E2 deficiency (OMIM:245348, 1/2)
- CRELD1 (CRELD disulfide isomerase 1): Jeffries-Lakhani neurodevelopmental syndrome (OMIM:620771, 1/18)
- MYL1 (myosin light chain 1): congenital myopathy with reduced type 2 muscle fibers (OMIM:618414, 1/2)
- UGGT1 (UDP-glucose glycoprotein glucosyltransferase 1): Congenital disorder of glycosylation, type IICC (OMIM:621381, 1/7)
- CAMK2B (calcium/calmodulin dependent protein kinase II beta): intellectual developmental disorder, autosomal dominant 54 (OMIM:617799, 2/10)
- RNU2-2 (RNA, U2 small nuclear 2): developmental and epileptic encephalopathy 119 (OMIM:621304, 1/1)
- NAA20 (N-alpha-acetyltransferase 20, NatB catalytic subunit): intellectual developmental disorder, autosomal recessive 73 (OMIM:619717, 1/5)
- DOT1L (DOT1 like histone lysine methyltransferase): Nil-Deshwar neurodevelopmental syndrome (OMIM:621265, 1/1)
- FARSB (phenylalanyl-tRNA synthetase subunit beta): Rajab interstitial lung disease with brain calcifications 1 (OMIM:613658, 1/1)
- EN1 (engrailed homeobox 1): ENDOVE SYNDROME, LIMB-BRAIN TYPE (OMIM:619218, 1/1)
- MMAB (metabolism of cobalamin associated B): methylmalonic aciduria, cblB type (OMIM:251110, 1/1)
- SERPINH1 (serpin family H member 1): osteogenesis imperfecta type 10 (OMIM:613848, 1/1)
- UBA1 (ubiquitin like modifier activating enzyme 1): infantile-onset X-linked spinal muscular atrophy (OMIM:301830, 1/1)
- MPZ (myelin protein zero): neuropathy, congenital hypomyelinating, 2 (OMIM:618184, 1/1)
- ITPR1 (inositol 1,4,5-trisphosphate receptor type 1): spinocerebellar ataxia type 29 (OMIM:117360, 1/1)
- COX10 (cytochrome c oxidase assembly factor heme A:farnesyltransferase COX10): mitochondrial complex IV deficiency, nuclear type 3 (OMIM:619046, 1/1)
- GEMIN4 (gem nuclear organelle associated protein 4): neurodevelopmental disorder with microcephaly, cataracts, and renal abnormalities (OMIM:617913, 1/3)
- SLC31A1 (solute carrier family 31 member 1): neurodegeneration and seizures due to copper transport defect (OMIM:620306, 2/2)
- IFT140 (intraflagellar transport 140): short-rib thoracic dysplasia 9 with or without polydactyly (OMIM:266920, 1/1)
- MECP2 (methyl-CpG binding protein 2): X-linked intellectual disability-psychosis-macroorchidism syndrome (OMIM:300055, 1/1)
- RFC4 (replication factor C subunit 4): Morimoto-Ryu-Malicdan neuromuscular syndrome (OMIM:621010, 2/2)
